Organism: Drosophila melanogaster
Source: Gene Ontology annotations
Aspect: molecular function
Evidence codes: IEA electronic annotation

Genes annotated directly (3):
- CG13280 (uncharacterized protein): enables, IEA
- CG3609 (uncharacterized protein): enables, IEA
- CG3597 (uncharacterized protein): enables, IEA

GO term: ribose 1-dehydrogenase (NADP+) activity
Catalysis of the reaction: H2O + NADP+ + ribofuranose = D-ribonate + 2 H+ + NADPH.
Identifier: GO:0050259
Parent terms: is a oxidoreductase activity, acting on the CH-OH group of donors, NAD or NADP as acceptor
